# NUAK1 (NUAK family kinase 1)

Organism: Homo sapiens
Source: KEA3, PhosphoNetworks.rawKSI library
Content: substrates found on protein microarrays (PhosphoNetworks)

Substrates (51):
RBM17 PRKACA LINC00471 TIA1 CDK2AP1 PRKD2 MDM4 CSRP3 SUCLG1 RBBP9 GPBP1L1 POP7 CTTN EIF4A2 PTBP1 ZDHHC5 MTA1 CSDE1 SFMBT1 EIF4B RPS6KA2 SOX10 PPIE ZYX MAGEB6
NCBP2 CLK1 UHMK1 CHEK1 OTUD7B SNRPC ZNF626 PPP2R1B ETS1 PDS5A CHIC2 ZBTB4 POLR1D VAMP3 GNA12 EIF4H ZNF606 XPA NCAPG NUP133 LIG1 SRXN1 AURKC HIRIP3 XRCC4
ABI2
